# glucosamine metabolic process (GO:0006041)

Organism: Mus musculus
Source: miEAA, GO Annotations indirect mature

microRNAs (5):
- mmu-miR-181a-5p
- mmu-miR-340-5p
- mmu-miR-24-3p
- mmu-miR-34b-5p
- mmu-miR-223-3p
